Organism: Drosophila melanogaster
Source: Gene Ontology annotations
Aspect: molecular function
Evidence codes: IEA electronic annotation

Genes annotated directly (1):
- mle (maleless): enables, IEA

GO term: 3'-5' DNA/RNA helicase activity
Unwinding of a DNA/RNA duplex in the 3' to 5' direction, driven by ATP hydrolysis.
Identifier: GO:0033679
Synonyms: 3' to 5' DNA/RNA helicase activity; ATP-dependent 3' to 5' DNA/RNA helicase activity; ATP-dependent 3'-5' DNA/RNA helicase activity
Parent terms: is a DNA/RNA helicase activity
